Organism: Arabidopsis thaliana
Source: Plant Cistrome DAP-seq (O'Malley et al. 2016) (part 2 of 2)
Assay: DAP-seq on native, methylated leaf genomic DNA
Peaks: 20844
Target rule: peak summit from 1,000 bp upstream to 200 bp downstream of the gene start

Genes with a peak near their start, continued:
AT1G54530, AT1G31080, AT3G11740, AT3G09035, AT1G07440, XIP1, AT5G63220, AT1G73350, AT3G60750, FDH, AT1G65483, LCV1, AT1G02210, RLP13, AT4G04190, AT1G67470, AT3G28620, RL3, AT2G42930, TPR1, AT5G35660, AT5G62200, AT4G02940, AT1G68180, AT3G17530,
AT1G53640, AT1G70985, AT3G55140, PHOS34, LBD15, AT1G55360, AT1G76510, AT3G11450, AT3G55570, AT2G19420, TES, AT3G45965, MIR397a, BBX31, AT3G47210, LRB1, AT1G35430, AT1G74840, GPX8, DJ1A, ATCHX7, ATL4H, THO7, KUP10, AT5G48130,
AT4G13730, NCED9, PYL7, AT5G55055, AT2G44670, BGAL8, AT1G75170, AT3G01450, HLECRK, AT4G26095, AT1G45332, IPP2, RRF, ATHSP22.0, AT1G65780, ABCA3, TMAC2, AT5G26990, AT1G76600, MAP65-8, AT5G67050, AT5G48900, AT5G16230, PYL3, WRKY62,
POR C, AT4G12130, BGLU11, AT2G17442, AT3G58800, AT2G15670, U49.1, UBC28, AGC1.5, AT4G00580, HDG4, EMB2453, ALPHA DOX2, TRXF1, AT5G51570, AT1G23940, LTP12, AT1G27550, AT5G08240, AT5G09300, AT4G15740, AT3G11160, AT3G45910, ATSAC1B, AT3G19030,
AT5G19950, IYO, BBD1, OBF5, AT3G56870, AT3G07010, TGH, AT1G12800, GGPS6, AT3G22235, AHL22, TBL37, AT4G27700, AT3G20220, AT1G73890, AT5G50220, AT3G58300, AT1G30730, GLTP2, MIR156g, AT1G14260, HAT9, XYP2, AT2G45500, PUT5,
AT3G06340, GH9B13, AT3G45577, AT1G31270, LDL2, AT1G52930, PEX6, AT4G22630, AT2G43235, AT5G54890, MES1, LEA14, AT4G40040, AT4G39140, SVL5, AT3G18500, AT2G43340, AT5G60460, AT2G25740, CYP735A2, AT5G49800, PRXCA, RPT4A, AT5G61140, AT1G09510,
AT5G64180, PRAF1, SPX1, AT2G31930, AT5G27920, AT4G34560, AT1G73920, AT2G29620, AT3G06840, AT4G03505, TCP5, NUDX26, TOM20-1, AT5G25265, TY1, AT2G27320, PAB6, AT3G30320, AT1G09110, AT4G31360, AT1G53410, SOT18, AT2G34080, AT3G11470, ATAUX2-11,
ADR1-L3, AT3G49142, ABCG39, ARD3, AT5G55860, RRP4, AUF1, AT1G33080, AT4G31350, AT3G04980, AT1G22060, LSF2, AOX1A, AT4G21705, NP2, AT1G56350, AT4G17200, AT4G14251, AT3G18230, GH9A1, AT1G21770, AT1G63280, AT1G11050, LON4, AT4G24550,
TMO6, AT4G17620, AT1G30020, AT4G18205, CERK1, AT3G22100, PDE312, AT4G11876, AT5G42591, AT5G07380, PIRL5, AT5G04480, AT1G66500, AT5G38820, AT3G04020, NAC019, PA200, PROT1, ECS1, RAD51C, NADP-ME4, PDK1, AT4G19130, AT4G04630, AT2G27360,
AT1G11920, AT2G35765, AT3G11830, AT2G44300, B70, AT5G44973, AT5G27390, AT4G15470, AT5G14090, AT2G43860, EXPA9, DGK6, DFL2, AT1G01920, ATOEP16-4, AT2G19700, NAM, AT4G03630, AT2G46493, MYB2, EML4, AT1G23670, AT5G55131, AT2G41130, AT5G04840,
AT2G42300, AT5G63830, AT3G58220, PDE345, AT1G07100, AT5G61400, AT2G01220, SKIP16, AT3G51990, AT3G15160, AT5G44345, AT4G04775, CCX4, FZR2, CSTF77, TAAC, SPL9, AT3G61700, LIG6, PDLP3, MCT2, AT5G59250, AT5G07590, AT1G16950, AT1G11850,
AT1G73950, AT5G05435, AT4G23432, AT4G37180, AT2G35738, AT4G38405, XTH2, FAR5, AT5G49760, BTR1L, AT5G60820, AT2G16575, SPH1, AT1G28600, AT1G29000, AT1G19900, AT1G71110, ABCI12, MAX2, AT4G14380, HSFB4, AT1G20760, NPC4, AT5G48220, AT5G01430,
AT4G29850, AT3G02200, AT4G01930, AT2G35585, AT5G04210, AT1G52347, ZIF1, MIR827, AT5G40800, AT3G07460, AT2G43137, GDI, PSAD-2, AT3G45260, AT2G14700, AT5G10710, MP, AT5G24430, AT4G25400, AT1G22800, AGP41, AT3G49080, AT5G54620, AT2G33350, AT1G71410,
AT4G08160, AT2G18110, GA3OX3, GGPS3, AT5G53260, AT4G40050, AT1G20520, PEX11C, JR1, AT1G27120, AT1G33490, AT1G51810, AT3G26010, AT2G19410, AT5G59662, AT5G28220, AT4G19095, NF-YA2, HAM1, AT3G59210, AT4G29930, AT1G65481, PP7, SCR, AT2G36290,
AAT, AT4G38552, AT3G48790, UAP56a, AT3G06520, EMB2654, PUM9, AT2G33280, PPCK1, AT4G29560, ING1, AT5G44690, AT1G07680, JAC1, TDX, GRP5, MC4, AT2G17080, AT2G19080, AT2G37035, AT1G64500, AT1G45230, ALF4, AT5G03700, AT1G67820,
AT1G49170, VPS24.1, AT4G30540, AT2G29290, AT4G14900, RLP43, AT5G41760, AT1G18773, AT4G04960, AT1G24265, AT1G11780, RR1, HEMC, AT5G62910, AT5G43550, AT3G30849, AT3G25221, AT1G68526, RABH1a, BGAL7, AT1G11730, KUP7, AT5G07490, AT1G62680, AT1G09280,
AT1G01400, TT7, AT4G16580, AT1G70280, RLP56, ATERDJ3B, TEL1, AT1G29195, AT5G55135, LACS8, AT3G20557, PBE1, VIN3, ZFN3, EYA, AT5G11130, AT5G57340, AT2G41710, AT2G34030, NF-YA9, CYP71B34, AT5G24240, PLIM2b, AT4G36197, AT5G10750,
AT2G23945, AT4G36090, ZW9, GLR2.4, AT1G37010, CAX3, AT5G37130, AT1G75070, AT2G34330, AT1G74070, AT5G65380, AT3G52040, AT1G30475, AT2G18860, AT1G71530, LUP1, OPR2, AT7SL-1, AT4G37860, AT3G59890, AT2G25964, AT1G19880, AT5G66270, AT3G50030, HCC1,
KINESIN-13A, MYBL2, CRF2, AT3G05270, AT5G19050, AT1G80970, EMB2369, NTMC2T2.1, CYP706A6, TKL, SUC9, AT4G32360, AT3G01720, ARPC4, HAT2, PR4, RHD4, AT1G52530, AT2G10260, AT1G22730, HB-7, LGT5, AT5G45490, DRT112, AT5G26130,
ARF8, CYP89A5, CAMBP25, AT5G01720, AT2G04063, AT1G35375, RUS5, AT5G25260, AT5G08010, AT1G16790, AT1G76590, AT3G52830, AT3G16070, AT3G19680, WIP5, RABA2c, AT4G32440, DFR, AT3G58320, AT3G22436, AT4G17020, UBC25, AT3G22750, AT5G20820, TSB2,
AT3G21680, AT4G24370, RLP36, RGE1, AT3G16180, RGXT1, AT1G80630, AT3G12835, BKI1, AT1G79190, AT5G05720, AT2G29260, PRPL35, AT2G24700, AT2G45060, RABA1g, GLR3.5, AT5G22580, ZIP6, AT1G11040, AT2G33890, AT1G19310, AT3G58877, AT1G68845, AT5G11990,
CRF4, PC1, AT3G58480, AT4G20700, AT1G20060, NF-YA7, AT5G24130, LSD1, AT1G31950, ASE3, EIF2 ALPHA, MEE8, AT3G27415, AT1G76878, AT1G77640, AT3G04500, AT4G23330, AT2G25312, AT5G14880, UBC32, BCAT3, ASG4, RSH2, AT4G20770, AT4G28330,
AT4G39235, AT3G22968, AT2G37900, LECRKA4.3, AT4G33400, HK5, HDG11, CPL1, AT2G34950, CDS5, AT5G22791, EBS1, CB5-B, AT5G01570, D-CDES, AT5G52390, OTP81, AT2G01410, HUB2, EBF1, UMAMIT37, NOP10, AT5G47070, AT1G76980, LCR12,
AT1G71520, AT5G36960, GC5, AT1G78150, NRAMP3, AT1G29450, AT3G58165, SS2, AT5G25550, AT3G07820, BB, LEW3, AT3G17890, AT4G33565, AT2G47690, IDL3, AT3G60961, AT1G12000, AT5G59670, FLA15, AT5G24490, AT5G08450, AT1G27385, ArRABA1h, AT4G12340,
AT1G45240, AT1G33055, AT3G20180, AT1G04910, AT1G10020, AT3G22550, CDKB2;2, AT5G53620, ATOBGM, AT1G22170, FAP1, AT2G42180, AT4G17370, AT1G75550, AT5G46390, AT2G15345, AT1G80570, AT4G19010, AT5G02640, CAL, EMB1674, AT5G37450, AT3G55290, AT1G62080, AT3G57970,
AT1G73710, BCA4, AT1G47497, AT5G02021, AT4G01865, AT5G56410, AT3G54290, LTP2, Pol{lambda}, AT5G62570, AT3G12470, AT4G22217, AT3G56330, AT4G22505, AT5G62865, AT5G42210, TRM19, AT4G36270, AT2G13350, DUF 10, AT3G46630, AT1G60380, AT1G16560, SUVH7, AT3G16970,
AT3G03070, AT3G15040, AT1G63410, AT5G43440, AT2G34585, MYB70, GLX2-4, AT5G22720, GEM, RLP32, SPA4, AT1G23220, AT4G31130, AT3G22150, AT5G27220, AT1G69572, AT3G02770, AT1G12120, AT3G04550, FBH4, GH9A3, AT3G62620, AT2G13273, GolS1, HEME2,
AT5G59385, MIM, AT2G43450, AT5G06165, MIR849, AT2G01740, NAP1;4, CYCD1;1, AT5G44760, GSTU6, UNE7, AT3G18950, AT1G07520, LUL2, HEMB1, AT4G29550, AT2G20080, AT1G19210, AT2G06562, AT1G04501, AT4G26255, AT5G38910, MES6, AT2G43890, AT4G22860,
pde194, PLA-I{gamma}1, NdhN, NRT2.6, AT3G18940, CLE40, AT2G05540, AT2G42150, WAKL10, AT3G44428, HAF01, SAP18, AT5G60400, AT1G26320, AT2G42640, AT1G23460, AT5G46850, AT2G46192, AT5G06480, dNK, GSO1, RLK902, AT1G72490, AT5G45920, ATG10,
AT1G28540, AT1G61093, AT2G10340, TPR14, RPS11-BETA, LHY, AT1G14930, AT5G07970, AT5G61170, SLOMO, AT5G01050, LBD18, AT4G09760, AT3G51750, AT2G02170, AT1G18740, AT4G28300, AT2G03980, PWP2, AT1G64450, BT5, AT2G37730, AT2G04845, AT3G11640, AT5G59970,
AT1G78865, AT3G08890, AT1G26370, AT3G60590, AT2G18920, BSK3, COPT6, AT4G36440, AT1G69760, AT5G43120, FDM5, bHLH071, CYCP1;1, AT3G59570, CRH1, AT3G27900, AT2G38350, ORC6, AT5G03668, AT2G05753, ATMAP65-6, AT1G62500, AT1G78030, ARD4, AT3G29050,
AT2G29310, AT5G06520, AT3G54070, BSL3, AT3G23633, AT4G28930, AT2G42330, NUDT8, AT1G57570, AT4G28790, AT3G62820, SAUR28, AT4G28160, AT3G02740, AT4G19220, TI1, CRR21, AT5G20165, AT3G53040, AT1G74120, AT3G18510, AT5G66820, MYB12, ARF9, AT3G61010,
AT1G73570, CBL, AT3G49601, DWA1, TSC10B, iqd32, AT1G53040, SAD1, AP1, FRO2, AT1G64380, CAT2, AT5G61560, KUOX1, AT1G27670, AT1G28020, ENODL22, AT5G01732, GulLO6, AT4G22240, RHD2, AT4G16150, AT1G63295, PR-1-LIKE, FUS6,
FRU, AT5G16660, AT1G68080, AT3G03920, HOT5, VAT1, ALKBH2, HHP4, SNRK2.2, AT2G47200, WAKL2, TFIIIA, AT1G14040, AT1G33970, AT2G17972, AT2G44798, AT5G08570, PI4K GAMMA 4, AT4G30400, AT3G44170, AT3G21380, GPAT2, AT1G72125, AT3G03790, AT4G22830,
AT1G32880, AT5G13590, AT5G08250, PP2-A2, ACS, AT5G15690, AT5G09710, SMT3, AT5G04780, AT4G22460, AT4G15160, PDLP2, LON2, AT5G19760, AT4G16510, AT3G12970, AT1G53801, AT3G58130, AT3G63220, HB40, EXLA2, AT4G17690, AT1G44120, CRK33, AT4G03490,
AT5G04440, AT4G03405, CSLE1, AT5G35380, AT2G29263, AT1G32172, AT1G16430, AT1G77800, CRR7, AT3G21120, SCAMP5, PRXR1, CPK7, AT2G22660, AT4G27680, AT5G66010, LCR22, AT5G57815, EXO70E2, AT1G67660, ERD2B, AT3G43829, WPP3, AT5G55505, RPT3,
AT4G33060, AT2G31100, AT3G01202, MGH3, AT1G28260, AT1G11280, AT5G56770, AT4G39870, AT4G30470, AT3G25233, PDIL1-4, AT2G28680, AT5G20950, AT2G37030, PAP10, AT3G09925, AT2G39240, GLB1, HB21, AT1G45545, AT2G36210, AT1G62301, AT3G07350, AT2G42560, SYTC,
AT5G14920, SHN1, NAC052, TTN5, ERF6, FLR1, AT3G56220, AT3G51360, UGT78D3, AT5G55900, AT5G58100, AT5G53490, AT1G48745, AT4G26820, AT1G62920, AT4G27875, AT4G00905, MPPalpha, ELF5A-1, AT5G18460, SKdZeta, TOM40, AT5G10580, AT2G38090, MYB56,
CYP77A6, AT1G20795, AT3G44190, AT4G26790, AT3G15357, RLF, URE, TSF, MYB102, AT2G13500, GG1, TIM8, APG1, SCPL51, AT5G55565, AT4G29620, AT2G35730, IAA34, AT4G28550, AT2G24600, PIR121, ROPGEF8, AT4G26670, AT3G05510, AT1G76010,
AT3G57540, AT5G26600, AT1G21560, AT1G12805, AT1G14630, AT5G10700, AT3G46760, MDH, PRK5, AT3G11110, LBD31, PP2-A3, TRM13, SLY1, CYP705A12, AT4G11745, AT4G20300, SAG29, AT1G69650, AT5G27810, AT3G18800, AT3G20362, AT3G22440, MSL5, AT3G61270,
AT5G27400, AT2G41120, AT1G21530, AT2G18780, KAB1, AT1G15415, RPF3, AT5G11330, AT3G25060, AT3G28770, CTR1, NPQ4, AT5G26150, AT4G27560, AT5G48430, ABCG37, AT3G62960, AT4G19750, GH9B16, AT1G26720, SOS4, AT5G56240, AT3G18310, ERF2, AT5G47180,
NFU1, SAUR27, AT1G56730, VSP1, PBRP, AT1G63100, AT3G03960, AT1G28860, GPX7, GRXS13, AT3G49668, 2-Cys Prx B, ZIP2, AT4G09880, AT5G60080, EXPA10, ATL1F, AT1G13050, AT3G13000, TPS11, SS3, PRORP2, AT4G12370, AT2G03740, AT5G55460,
AT4G22635, ty2, AT2G14878, AT4G08630, H2AXA, AT5G55690, AT5G66960, AT2G36690, AT1G76770, AT4G30010, IVD, AT4G32765, CARB, FRI, AT3G10060, EMB3143, AT3G22020, PDF1.2b, TUB3, AT3G01730, AT4G17940, AT4G39404, AT1G79010, AT5G53480, HEB1,
DDL, AT1G02190, AT4G02340, sks15, AT1G55220, AT1G04490, AT4G25920, AT1G15450, FBA1, AT4G01897, AT2G01370, TRP1, AT5G18360, AT3G21610, AT4G25580, CKX5, NRPB7, AT5G03360, AT4G32990, CHX19, AT2G43470, AT2G23940, AT1G70650, scpl25, PHE1,
AT4G31310, AT1G72780, GR, ADT2, SLAH1, ACR10, BCE2, AT5G55330, AT5G24760, AT3G25120, AT5G01542, AT1G29240, GSTU22, AT3G10180, AT3G25014, BGLU33, AT1G78172, AT1G11360, LEA, AT2G31345, AT5G01610, AGO1, DR4, AGL24, AT5G06190,
AT5G54460, AT2G34150, CYP81G1, AT5G46260, WOX1, CNGC15, AT1G52343, AT2G04850, AT5G65660, AT4G29200, AT2G45685, AT1G26470, AT5G27170, AT1G60110, AT3G57700, UBC35, MGE1, CYP71B28, AT5G24352, UGT84A1, HMG, DELTA-TIP, AT1G03640, AT4G23680, AT5G12880,
AT1G02030, AT5G40405, TUA4, WOX2, AT3G29760, AT1G01150, SBE2.2, AT2G24510, AT1G28830, AT1G11300, AT1G10980, AT3G13335, AT1G17600, MEE29, HSFA1E, AT1G03350, AT3G15604, AT1G79950, EXPA20, AT3G50895, AT1G50650, AT4G36370, AT3G59850, AT5G43870, AT1G75570,
AT5G61390, AT2G47250, AT5G39980, AT3G62285, AT2G43880, AT5G09270, CYP71B21, AT2G19310, AT1G27350, AT3G62280, AT5G51110, COPT2, PSAO, AT5G51530, MEB1, AT5G38290, AT5G04350, AT5G11900, TSD2, AT4G15053, LRR XI-23, AT3G26990, AT5G09560, AT4G13720, AT4G12950,
CAT1, AT5G66420, UPF3, AT3G17225, AT3G03670, AT1G24350, AT5G22320, FSD1, FOP1, CLV3, NUDT16, ANNAT3, MRPL11, AT1G06580, AT1G57540, ST4B, AT5G01420, PHOT2, AT3G25290, AT1G73380, AT1G18265, CYP71B4, AT1G12660, AT4G27020, PUP15,
AT4G22390, EMB2730, AT1G75295, AT2G36485, AT2G41550, AT4G36635, AT1G67120, XTH25, AT4G20690, AT5G22460, AT2G11010, AT5G02210, MSH3, GPP1, AT5G49470, AT2G17630, EMB3113, KEA2, FRS3, AT1G52560, IDL5, AT5G27730, TED6, PKS4, AT2G07000,
AT3G61111, AT5G45960, BRU6, AT4G04690, AT5G21910, AT1G48670, AT1G33050, GA2OX7, AT5G44320, GDU1, AT1G16510, AT3G58230, AT1G33270, ACR3, AT4G03580, E2F3, AT3G60320, AT3G14280, CKX1, ALMT12, AT5G66005, AT5G16286, AT4G00270, AT1G71200, TBL25,
AT1G50110, AT1G29810, TIP4;1, AT3G22270, EMB3103, AT4G16900, AT3G54790, AT1G13755, AT4G26910, AT5G16040, AT1G73650, AT4G31520, AT2G02640, AT3G49190, AT5G46915, AT1G27435, HXK2, SHM4, AT5G22670, GRP16, AT1G02060, AT4G15970, AT5G19590, AT2G47360, AT4G29270,
AT3G03341, AT3G03280, AT4G32924, AT2G36130, AS2, AT3G05725, AT4G16230, MIPS3, AT1G61900, AT3G12590, AT5G08760, AT1G23700, LAC5, AT5G48650, AT1G53250, AT2G30540, AT1G26160, AT5G01280, G6PD6, A/N-InvB, WRKY18, NF-YA10, LysoPL2, AT3G48298, AT1G04210,
CID10, AT1G28100, AT3G12545, AT3G24508, AT4G29580, AT4G19880, LCR7, Phox4, AT3G05560, AT1G72410, bZIP42, ARA12, CYP709B3, APT5, AT3G05430, AT1G80120, AT1G12938, AT2G31725, NUDT24, AT2G37160, AT4G16930, emb2726, AT3G49550, AT3G12950, AT3G47400,
KCS8, AT2G18680, TEM1, AT2G30830, AT5G67620, NET2B, MTHFR2, AT1G31935, AT3G05150, ATX1, AT5G27710, AT2G21990, OLEO4, AT5G54067, AT1G11370, ELF7, AT3G11680, ZW2, IAA13, HAC12, AT4G33820, SEC61 BETA, AT3G09930, AT4G24204, AT4G12010,
AT3G48380, THIC, AT2G39980, AT3G20555, AT1G21940, CNX2, EIR1, AT1G04230, AT4G36470, AT2G42750, AT1G52350, AT3G63290, HIT1, UMAMIT13, GSTU26, AT5G16210, AT4G16060, AT2G02570, PIP3, FEI2, EIF3G2, AT5G12850, AT5G47930, DLAH, AGL87,
AT2G18570, ELF9, AT5G64460, AT1G72790, AT4G21910, RHS12, AT1G42980, ACA7, NCED3, UMAMIT32, AT5G54700, GGT4, AT2G20790, AT3G45390, AT3G13590, SNZ, SWEET14, AT2G33655, AT3G07710, AT4G23493, ATMRK1, AT1G20690, GLC, AT4G10820, ATE2F2,
AT2G38695, HVT1, AT5G19740, SPL5, AT3G18020, GRF8, AT4G31985, AT1G29770, AT3G21600, CHX25, OPT3, AT3G53820, AT5G51980, CLE42, AT1G65230, AT4G05490, AT4G08267, AT1G68280, AT1G05430, AT3G16740, AT1G12510, PSBW, AT5G38310, AT4G14200, MAN1,
GORK, LPP4, AT3G22050, AT3G28223, AT5G18350, AT5G38130, PUP5, AT5G64380, AT3G23460, AT2G39415, ZFP8, AT2G26340, AT2G23067, PIRL6, AT5G02550, SCL21, AT1G03830, RSW3, AT5G47980, AT5G16860, AT5G43770, DHNAT1, ENO1, AT2G31920, PPa6,
AT2G17785, AT3G32904, AT2G39540, AT1G07030, AT3G56340, AT1G63770, AT4G35940, AT1G32670, AT3G50010, BAG3, AT4G33810, AT5G11910, AT2G16450, PRA1.E, UBC19, PUT2, AT4G16155, PP2-A13, AT1G16320, AT2G13665, La1, AT3G22080, AT4G31470, AT2G13720, AT3G13310,
AT2G32220, CML38, AT4G25160, AT4G05632, BGAL3, AT1G11940, AT5G49390, AT1G20875, AT2G21720, AT2G01400, G3Pp1, AT3G11770, NHX6, ATPMEPCRB, AT3G47341, GH3.9, GulLO3, AT5G08180, AT3G61920, RPT2, APG8A, AT2G22241, KCS6, GILP, TPR2,
AT3G63540, AT1G09170, AT5G19095, AT4G03420, AT2G18930, AT5G61890, AT1G74456, AT1G55340, AT1G67910, AT5G25240, AT1G49990, PRK4, AT1G26200, TOC33, AT1G70518, AT1G20040, SCPL43, AT5G39895, AT4G15061, AT1G74453, AT3G05700, AT5G65340, CuAO1, AT4G33930, AT1G69470,
RLP11, AT3G59740, AT2G18360, AT4G15670, AT2G31010, AT4G18650, AOX2, AT1G04930, AT1G17350, PI-4KBETA1, AT4G17616, AT2G10965, AT1G78760, AT2G42130, AT2G41233, AT4G00030, AT3G15251, CYP82G1, RPS19, AT4G03410, AT5G16453, AT3G62730, MIR169d, AT3G03440, AT1G26450,
TIC55-II, UMAMIT24, NUDT6, AT1G19690, AT5G05530, PIF4, UBP14, MSRB8, AT1G18335, AT2G23820, AT2G01023, AT5G26100, ASP4, CNX5, BETAG4, AT1G78400, AT5G52990, AT3G12180, MC6, AT1G04425, AT4G01700, AT2G28450, GLR2.8, AT1G18850, AT1G19240,
MSL3, AT2G34990, SIB1, AT5G01700, AT2G31335, AT4G01870, HIT3, AT1G76580, BPS1, AT5G60130, AT3G29635, ACA2, AT2G18740, HSK, MIR447a, AT4G29400, AT4G38401, AT2G21385, scpl4, CYP79C1, KLCR1, AT1G53710, AT3G13280, AT1G04720, AT2G30310,
FUT3, AT5G39880, AT2G30760, DiT2.2, LAC1, ATYKT62, AT4G20880, CYCB3;1, MYB82, FSD3, AT2G38900, AT1G74770, AK-HSDH II, AT5G10130, OFP14, GSTF9, AT4G39750, AT2G44370, AT4G05630, AT2G16595, AT5G07650, AT3G61610, IRX14-L, AT3G17520, AT4G37820,
AT4G18692, BIGYIN, AT4G05095, HDA05, RWA1, SFR2, AT2G35910, ENP, AT1G01305, MIR858a, AT1G69480, AT1G12130, NIT1, AT5G37490, AT5G10080, FIP1[V], AT4G01390, GPCR, AT5G51890, AT1G27750, UGT78D2, SWEET2, MC8, PTF1, AT1G52140,
AT1G08410, AT5G17470, AT1G67410, AT5G09940, CAT7, AT5G18661, CYP76G1, AT1G21475, AT5G39240, AT1G61660, AT1G01830, sks8, AT5G55056, AT3G13770, AT5G09780, AT2G30160, ABCA2, CASP5, AT1G76830, AT4G17612, TOC132, AT1G44970, AT5G67200, BAG2, AT5G50070,
AT3G48080, AT1G21866, AT5G39024, emb1967, BES1, AT3G62780, CLV1, AT3G46310, AT5G27240, AT2G30740, RAB18, ATL3, CCH, AT5G63700, AT4G23760, TPS7, AT2G19300, ABCF5, AT1G68390, AT2G22420, AT4G17580, AT1G76700, AT4G31875, MTM2, CNGC12,
ATS2, AT2G32850, MEE18, CSLB03, RPK1, AT1G12890, WRKY71, AT5G18470, AT5G51520, AT3G45180, EMB1241, AT1G27470, AT4G38300, AT3G63460, AT5G61470, AT5G61820, AT5G48190, AT5G28780, AT4G39690, AGL75, YLS2, CYP84A4, PMH1, CBL1, AT1G26090,
ARP4A, AT3G62850, HSP21, REF4, HA11, TBL7, AT5G50910, AT1G77040, HDS, AT5G45410, VPS20.1, RAP2.1, AT3G58770, AT1G75740, BSK4, CNX1, AT3G15970, MPK18, AT2G05765, AT1G27060, PAD1, TTR1, WNK2, AT1G05740, CKX3,
AT4G05360, AT5G46190, AT2G41750, AT5G08300, AT1G37007, PAP29, ROC1, AT5G16070, SAC9, SSL4, AT1G54095, MES8, AT3G20730, AT5G26680, TBL33, RCAR3, EMB2754, RPP13, KEA6, AT5G36230, AQI, AT3G22060, LCR9, AT4G01030, AT4G25250,
SDC, TT12, STOMAGEN, MAP1C, AT5G15510, AT5G51195, MIR319c, PIP1A, AT4G27900, AT1G45403, YAB3, AT3G56020, AT3G57420, HAP13, MYB48, AT5G61090, AT1G07070, SUVR4, UBP1A, OFP10, AT1G29700, MYB69, AT4G14190, AT3G45460, AT4G22190,
AT1G29740, WRKY27, AT3G27880, AOR, PRHA, AT1G16500, AT3G60238, AT1G01500, Cpn60alpha2, AT1G65985, AT1G48070, MIR398b, AT4G03230, AT1G67310, PLL4, AT4G03380, GAF1, AT1G55230, AT2G38600, AT3G52610, RBP47C', AT4G08640, AT1G64620, UMAMIT15, AT1G46840,
AT1G28650, AT1G02180, AT2G19210, AT4G19860, AT5G08600, AT5G06560, AT1G50050, NUDT3, AT5G58990, FPS2, AT1G16905, AT4G26675, SDG4, LECRKA4.1, ABR1, AT2G38152, AT4G39110, AT3G20340, AT5G41620, SBT4.12, AT3G55780, LHCB4.2, AT3G20280, iqd33, AT3G44510,
YUC9, AT4G27880, AT4G25940, AT5G38690, VAG2, DL1B, AT1G17570, AT3G27025, AT3G60960, AT5G20700, AT4G38410, ABCD1, AT3G52345, AT4G13540, ATA27, AT1G72720, EMB3137, LURE1.2, CCT, AT4G33940, HSFA7A, AT3G05460, ATM, AT1G03990, PUR7,
AT2G38510, LTPG2, ILR1, AT3G09450, AT4G33770, KNAT1, AT3G57570, GDH1, AT4G39756, CDC25, AT5G41740, AT2G43871, AT1G09026, PGSIP7, TT2, AT4G21140, AT4G33870, COR413IM1, AT3G26630, AT5G06670, AT5G38510, AT3G49910, AT1G36622, AT1G62030, BRC1,
ATHSRP54A, PIF3, AR192, TUB8, GAUT2, UGT73B3, NRPB4, AT1G23140, AT5G16650, HSF1, AT1G08315, AT4G01040, MEE38, ROS4, AT5G58412, AT3G55870, AT1G08160, AT1G78310, ADF2, AT5G49130, BBX13, AT3G25210, AT5G20740, AT3G45110, HCD1,
ZFP3, AT4G34790, QUL2, AT5G24210, XI-I, AT1G17640, AT2G14060, AT3G18210, AT3G61410, ZAT7, GIL1, IPK2a, AT5G11410, AT5G04160, IPK1, WIP1, RPA70D, AT3G47965, ATH9, AT5G14140, AT4G05350, AT1G64628, AT4G27852, AT4G31530, PUT1,
SAG18, PPC2, AT3G56880, PLDP2, AT3G19560, AT4G01703, WAK2, TAF4, AT5G20870, AT5G37870, AT3G49310, AT1G76970, AT4G15955, CYP711A1, AT4G22753, P4H13, AT5G02940, AT2G22345, AT2G12935, AT1G63140, AT2G34240, AT1G78140, ABCG22, MYB85, PGGT-I,
AT1G19397, DPA, AT2G03140, AT4G29310, AT5G01595, AT1G53815, AT4G00590, AT1G30845, RPN10, AT5G03350, AT3G47380, AT5G66790, TADA, AT5G59240, AT4G14260, AT1G43010, AT2G19460, LYK5, AT2G16245, AT4G35270, AT1G56045, AT3G14840, AT3G02370, AT4G17990, SP1L4,
AT3G28530, TPS04, CYP706A5, AT4G10370, PDLP7, AT1G77340, AT4G02420, AT1G64610, AT3G57750, AT1G76960, AT1G51290, AT1G03440, IGMT2, AT4G27510, AT3G15960, AT3G62810, AT5G55510, ATCOAE, AT1G22100, AT5G06280, NF-YC11, ZPR2, ARF10, AT5G42120, AT1G55630,
PDE340, AT3G62860, AT3G54085, EXPA12, PCB2, LFY, EMB2766, BIP1, AT5G02570, AT5G54062, AT5G53750, MDHAR, RBL10, UMAMIT19, AT4G03728, AT3G60110, CYP71B36, CRK2, AT1G02270, AT1G20065, AT1G31310, AT5G18610, emb1441, AT5G18800, NINJA,
AT4G28180, AT5G12270, AT1G56500, APL3, AT3G09310, MIR156d, AT2G44304, HYH, SECE1, EPS1, DTA4, MPK3, LCR67, ATTRX4, AT2G29605, AT1G61090, AT2G39130, AT5G67140, AT5G02435, AT5G04500, AT1G77010, AT1G20750, PSBX, AT1G15200, AT5G39470,
CRF3, RBL15, AT5G24040, AT1G03610, PUM11, AT5G03285, BRCC36A, AT1G08890, AT3G05675, NAC074, AT1G33100, PFK3, SNAP30, GI, AGT2, HAM2, AT4G34419, AT4G10650, AT5G09876, PUM12, WTF9, AT1G31780, AT2G39410, VPS25, AT5G07152,
AT4G32272, AT5G52050, AT1G71810, AT1G66235, PAF2, AT4G21700, TGG2, AT3G54750, AT1G68710, AT2G41820, GATA29, OCT1, WNK10, GRF3, AT2G26511, AT3G63210, AT2G38150, AT3G59230, AHP4, AT4G02325, AT4G30800, AT4G01380, NAC023, LHCB4.1, RGF3,
AT3G07570, MYB97, AT3G12840, AT3G04010, bbx23, AT5G48660, AT3G22560, AT2G33300, AT1G15900, PR5K, AT5G46380, SVR3, AT5G39870, AT5G45180, AT3G62270, GMD1, AT5G17130, GER3, SHT, ARR15, AT3G08610, AT5G62998, AT5G02160, UVR3, TPR9,
AT1G32810, AT5G37970, PRS, KASI, ASA2, CAT4, AT2G41410, BPC4, AT1G31370, AT1G63600, AT2G22590, AT5G65880, AT5G61670, MNP, AT5G23970, AT1G11950, AT5G66053, AT3G26070, SUT4, AT5G26810, AT3G04854, AT1G08900, AT5G67630, AT4G14805, AT2G46100,
AT4G39290, AT1G69030, RALF23, AGP6, AT3G20460, AT1G78550, ALB1, AT1G30430, AT3G22720, CYP94C1, AT1G15470, AT1G54280, RIN4, GRF9, AT1G52100, AG, AT1G26380, AT3G59415, AT1G62950, VEL2, AT4G14819, AT4G22650, SEN2, AT2G38070, VHP2;2,
CPK6, AT1G01240, SKIP6, AT3G27027, AT1G71210, SPDS2, AT2G42320, AT3G22690, AT3G59300, AT5G24593, AT2G28605, NRPB9B, MOT1, ATK2, AT5G15040, AT5G11500, CRK38, AT5G25600, AT3G45530, AT3G57810, AT1G02320, AT2G19680, AT4G16915, AT3G06280, AT5G09700,
AT3G13433, AT2G46810, AT3G03272, AT1G33600, AT5G55855, AT2G46490, CYP97A3, UBA 2, Tic20-V, XXT5, AT3G18580, AT5G53070, AT5G43450, AT2G33847, AT1G53860, AT5G11930, AT1G29620, RKD3, AT1G68185, RLP12, WRKY12, AT1G02760, ATBFRUCT1, RIC7, AT3G24860,
CYP71B17, AT4G18840, AT3G22970, RD19, DSS1(I), AT2G47850, Mfl1, AT1G02110, CLH2, AT5G19640, AT5G08270, HTA8, AT1G71430, AT3G05835, AT3G10460, NUFIP, AT1G68860, AT2G42270, AT4G39795, NADK3, AT1G03520, AT1G11440, ADS4, MAC3A, AT1G54020,
AT1G67540, SMZ, AT2G47740, AT1G54575, AT2G34238, AK-LYS1, AT1G70630, AT5G22150, AT2G37020, CIPK13, AT1G70020, AT1G26390, ZFHD1, CYP71B9, RALFL30, FBS2, AT3G24506, AFB3, LHCB2.2, AT3G12860, AT1G69550, AT1G71865, AT4G00070, AT3G27331, AT3G15518,
POP1, AT3G61160, AT3G18530, SDD1, SMO2-2, AT3G59630, AT1G53220, PCN, AT2G41020, PLDALPHA1, MTM1, AT4G00870, AT2G25737, AT5G63905, LHCA2, AT1G07210, AT3G12977, AT3G13340, AT1G36060, AT2G20930, EMB2743, ACX4, AT1G66930, AT2G34280, XIH,
AT5G15980, SYTB, AT3G03430, PSY1, NF-YB4, AT3G22022, FKBP15-1, DEG14, AT5G56480, AT5G11280, AT4G10750, AT2G43180, BSK2, AT3G23900, FQR1, AT1G71015, GONST3, AT1G59910, SMC6A, ATS1, SLAH2, AT3G61825, AT5G63180, AT5G18840, AT1G15010,
CTF2A, AT3G10190, AT1G34570, SUMO5, TCP12, CPD, AT3G57780, PAE2, BIM1, AT5G39560, RXF26, AT3G60318, AT1G23580, AT5G41280, AT5G58610, CNGC17, GLIP3, AT1G76610, SEP3, DPMS3, AT1G54230, NSP5, AT4G14270, NDT1, AT2G38180,
ABCI14, AT1G23149, AT4G26190, AT2G42760, AT1G50680, AT2G40400, AT1G74910, CYP78A7, AT5G07420, AT5G14550, AT2G11620, TIM23-3, AT1G09010, AT1G09650, CRF5, AT5G04270, AT5G29560, AT1G21326, JAZ3, SDH3-1, CYCP3;2, AT5G45280, AT3G28830, CK1, PUM22,
AT1G62850, AT2G36770, AT3G44840, AT5G43720, AT5G21070, AT3G12410, AT1G35550, CYP71B29, AT5G59000, AT5G19960, AT4G25870, PFD5, AT3G56320, AT4G17410, AT3G06620, AT3G53140, RBK2, AT3G03230, AT3G57830, AT4G09160, SP1L5, AT2G36295, AT2G07687, RLP5, AT2G37150,
GH9B9, AT5G38000, AT3G47180, AT1G52810, AT1G80450, AT5G54040, AT3G06710, HPL1, AT2G42388

Regulon: SPL9 binding targets
Family: SBP
Product: squamosa promoter binding protein-like 9
GEO sample: GSM1925639
